Organism: Homo sapiens
Source: miEAA, miRPathDB GO Molecular function mature

microRNAs (1):
- hsa-miR-9-5p

microRNA set: acetyl-CoA C-acyltransferase activity
